negative regulation of hydrolase activity
Homo sapiens, miEAA, miRPathDB GO Biological process mature

microRNAs (17):
hsa-miR-126-3p, hsa-miR-135a-5p, hsa-miR-138-5p, hsa-miR-143-3p, hsa-miR-145-5p, hsa-miR-148a-3p, hsa-miR-199a-5p, hsa-miR-200c-3p, hsa-miR-203a-3p, hsa-miR-214-3p, hsa-miR-29a-3p, hsa-miR-29b-3p, hsa-miR-31-5p, hsa-miR-34a-5p, hsa-miR-451a, hsa-miR-452-5p, hsa-miR-625-3p
